GO term: UDP-D-xylose biosynthetic process
Species: Homo sapiens
Database: Gene Ontology annotations
Description: The chemical reactions and pathways resulting in the formation of UDP-D-xylose, uridinediphosphoxylose, a substance composed of xylose in glycosidic linkage with uridine diphosphate.
Identifier: GO:0033320
Synonyms: UDP-D-xylose anabolism; UDP-D-xylose biosynthesis; UDP-D-xylose formation; UDP-D-xylose synthesis
Parent terms: is a nucleotide-sugar biosynthetic process; is a UDP-D-xylose metabolic process
Aspect: biological process
Evidence codes: IDA direct assay; IEA electronic annotation

Genes annotated directly (1):
- UXS1 (UDP-glucuronate decarboxylase 1): involved in, IDA PMID:22810237; IDA PMID:25521717; IEA
